# Cholangiocarcinoma

Organism: Homo sapiens
Source: miEAA, miRWalk Diseases mature

microRNAs (8):
- hsa-miR-200b-3p
- hsa-miR-141-3p
- hsa-miR-320a-3p
- hsa-miR-301b-3p
- hsa-miR-152-3p
- hsa-miR-370-3p
- hsa-miR-21-5p
- hsa-miR-148a-3p
